Organism: Homo sapiens
Source: DSigDB
Evidence: approved drug, PubChem bioassay activity

Targets (35):
- ABCB6 (ATP binding cassette subfamily B member 6 (LAN blood group))
- ARNT (aryl hydrocarbon receptor nuclear translocator)
- BARD1 (BRCA1 associated RING domain 1)
- BRCA1 (BRCA1 DNA repair associated)
- CFTR (CF transmembrane conductance regulator)
- CTNNB1 (catenin beta 1)
- GMNN (geminin DNA replication inhibitor): Potency 0.6513 uM
- HIF1A (hypoxia inducible factor 1 subunit alpha): Potency 0.0631 uM
- HTR1E (5-hydroxytryptamine receptor 1E)
- MDM2 (MDM2 proto-oncogene)
- MDM4 (MDM4 regulator of p53)
- MMP14 (matrix metallopeptidase 14)
- NR0B1 (nuclear receptor subfamily 0 group B member 1): IC50 0.27793 uM
- NR5A1 (nuclear receptor subfamily 5 group A member 1)
- PAX8 (paired box 8)
- RELA (RELA proto-oncogene, NF-kB subunit)
- RORA (RAR related orphan receptor A)
- TACC3 (transforming acidic coiled-coil containing protein 3)
- TDP1 (tyrosyl-DNA phosphodiesterase 1): Potency 0.1458 uM
- TLR3 (toll like receptor 3)
- TUBA1A (tubulin alpha 1a)
- TUBA1B (tubulin alpha 1b)
- TUBA1C (tubulin alpha 1c)
- TUBA3C (tubulin alpha 3c)
- TUBA3E (tubulin alpha 3e)
- TUBA4A (tubulin alpha 4a)
- TUBB (tubulin beta class I)
- TUBB1 (tubulin beta 1 class VI)
- TUBB2A (tubulin beta 2A class IIa)
- TUBB2B (tubulin beta 2B class IIb)
- TUBB3 (tubulin beta 3 class III)
- TUBB4A (tubulin beta 4A class IVa)
- TUBB4B (tubulin beta 4B class IVb)
- TUBB6 (tubulin beta 6 class V)
- TUBB8 (tubulin beta 8 class VIII)

Compound: Vincristine sulfate
